microRNA set: anatomical structure arrangement (GO:0048532)
Species: Rattus norvegicus
Database: miEAA, GO Annotations indirect mature

microRNAs (1):
- rno-miR-124-3p
